Organism: Danio rerio
Source: FishEnrichr library GO Biological Process 2018
Set type: genes annotated to a Gene Ontology biological process

Genes (50):
- rbfox1 (RNA binding fox-1 homolog 1)
- celf2 (cugbp, Elav-like family member 2)
- zc3h10 (zinc finger CCCH-type containing 10)
- rbm8a (RNA binding motif protein 8A)
- rbm11 (RNA binding motif protein 11)
- rbfox3a (RNA binding fox-1 homolog 3a)
- srsf5b (serine and arginine rich splicing factor 5b)
- celf3a (cugbp, Elav-like family member 3a)
- rbfox1l (RNA binding fox-1 homolog 1, like)
- fmr1 (fragile X messenger ribonucleoprotein 1)
- srsf7b (serine and arginine rich splicing factor 7b)
- srsf1b (serine and arginine rich splicing factor 1b)
- srsf10b (serine and arginine rich splicing factor 10b)
- rbm4.1 (RNA binding motif protein 4.1)
- rbm17 (RNA binding motif protein 17)
- celf5b (cugbp, Elav-like family member 5b)
- mbnl3 (muscleblind-like splicing regulator 3)
- zgc:77262 (zgc:77262)
- celf4 (CUGBP, Elav-like family member 4)
- sart3 (spliceosome associated factor 3, U4/U6 recycling protein)
- rbm24a (RNA binding motif protein 24a)
- smu1a (SMU1 DNA replication regulator and spliceosomal factor a)
- srsf2a (serine and arginine rich splicing factor 2a)
- si:dkey-205h23
- srsf2b (serine and arginine rich splicing factor 2b)
- rbmx (RNA binding motif protein X-linked)
- srsf1a (serine and arginine rich splicing factor 1a)
- srsf10a (serine and arginine rich splicing factor 10a)
- rbm7 (RNA binding motif protein 7)
- srsf9 (serine and arginine rich splicing factor 9)
- wtap (WT1 associated protein)
- srsf6b (serine and arginine rich splicing factor 6b)
- celf1 (cugbp, Elav-like family member 1)
- rbm19 (RNA binding motif protein 19)
- mbnl1 (muscleblind-like splicing regulator 1)
- eif4a3 (eukaryotic translation initiation factor 4A3)
- rnps1 (RNA binding protein S1, serine-rich domain)
- magoh (mago homolog, exon junction complex subunit)
- snrpc (small nuclear ribonucleoprotein polypeptide C)
- celf3b (cugbp, Elav-like family member 3b)
- srsf4 (serine and arginine rich splicing factor 4)
- rbm25a (RNA binding motif protein 25a)
- srsf3b (serine and arginine rich splicing factor 3b)
- rbfox3b (RNA binding fox-1 homolog 3b)
- rbfox2 (RNA binding fox-1 homolog 2)
- srsf3a (serine and arginine rich splicing factor 3a)
- celf5a (cugbp, Elav-like family member 5a)
- rbm25b (RNA binding motif protein 25b)
- srsf7a (serine and arginine rich splicing factor 7a)
- mbnl2 (muscleblind-like splicing regulator 2)

Set: regulation of alternative mRNA splicing, via spliceosome (GO:0000381)
